GO term: cytoplasm protein quality control by the ubiquitin-proteasome system
Species: Schizosaccharomyces pombe
Database: Gene Ontology annotations
Description: The chemical reactions and pathways resulting in the breakdown of misfolded proteins in the cytoplasm, which are targeted to cytoplasmic proteasomes for degradation.
Identifier: GO:0071629
Synonyms: cytoplasm-associated proteasomal ubiquitin-dependent protein breakdown; cytoplasm-associated proteasomal ubiquitin-dependent protein catabolism; cytoplasm-associated proteasomal ubiquitin-dependent protein degradation; ubiquitin-dependent catabolism of misfolded proteins by cytoplasm-associated proteasome
Parent terms: is a proteasome-mediated ubiquitin-dependent protein catabolic process; is a cytoplasm protein quality control; part of cellular response to misfolded protein
Aspect: biological process
Evidence codes: IGI genetic interaction; IMP mutant phenotype; ISO sequence orthology

Genes annotated directly (5):
- fes1 (Hsp70 nucleotide exchange factor): involved in, ISO
- pib1 (ubiquitin-protein ligase E/phosphatidylinositol(3)-phosphate binding protein): involved in, IGI with sec3 PMID:28765280
- san1 (RING finger protein): involved in, IMP PMID:32075773
- ubp3 (ubiquitin hydrolase Ubp3): involved in, IGI with sec3 PMID:28765280
- uch2 (ubiquitin hydrolase Uch2): involved in, IGI with sec3 PMID:28765280
